# negative regulation of maintenance of mitotic sister chromatid cohesion, centromeric

Organism: Gallus gallus
Source: Gene Ontology annotations
Aspect: biological process
Evidence codes: IEA electronic annotation

Any process that stops, prevents or reduces the frequency, rate or extent of maintenance of mitotic sister chromatid cohesion in the centromeric region.

Genes annotated directly (1):
- NAA10 (N-alpha-acetyltransferase 10, NatA catalytic subunit): involved in, IEA

Identifier: GO:2000719
Synonyms: negative regulation of maintenance of centromeric mitotic sister chromatin cohesion; negative regulation of maintenance of mitotic sister chromatin cohesion at centromere; negative regulation of maintenance of sister chromatin cohesion at centromere at mitosis
Parent terms: is a negative regulation of maintenance of mitotic sister chromatid cohesion; is a regulation of maintenance of mitotic sister chromatid cohesion, centromeric
Regulates: negatively regulates maintenance of mitotic sister chromatid cohesion, centromeric
